# Ileoileal intussusception

Organism: Homo sapiens
Source: Human Phenotype Ontology gene annotations

A type of intussusception of the small intestine in which one part of the ileum invaginates (telescopes) into another part of the ileum.

Genes with this phenotype in their diseases (1):
- UNC45A (unc-45 myosin chaperone A): osteootohepatoenteric syndrome (OMIM:619377, 1/4)

Identifier: HP:0033309
Parent terms: is a Intussusception
